GO term: negative regulation of defense response to bacterium
Species: Sus scrofa
Database: Gene Ontology annotations
Description: Any process that stops, prevents or reduces the frequency, rate or extent of defense response to bacterium.
Identifier: GO:1900425
Synonyms: down regulation of defence response to bacteria; down regulation of defence response to bacterium; down regulation of defense response to bacteria; down regulation of defense response to bacterium; down-regulation of defence response to bacteria; down-regulation of defence response to bacterium
Parent terms: is a negative regulation of response to biotic stimulus; is a negative regulation of defense response; is a negative regulation of response to external stimulus; is a regulation of defense response to bacterium
Regulates: negatively regulates defense response to bacterium
Child terms with annotated genes: negative regulation of antibacterial peptide production (1)
Aspect: biological process
Evidence codes: IEA electronic annotation

Genes annotated directly (3):
- ARG2 (arginase 2): involved in, IEA
- HAVCR2 (hepatitis A virus cellular receptor 2): involved in, IEA
- MAPKBP1 (mitogen-activated protein kinase binding protein 1): involved in, IEA

Further genes annotated to more specific terms (1):
- SPINK5 (serine peptidase inhibitor Kazal type 5)
